Disease: biotinidase deficiency
Species: Rattus norvegicus
Database: Rat Genome Database disease ontology annotations
Description: A multiple carboxylase deficiency that involves a deficiency in biotinidase as the body is not able to use biotin and results in biotin deficiency, and has material basis in homozygous or compound heterozygous mutation in the BTD gene on chromosome 3p25.
Identifier: DOID:856
Synonyms: biotinidase deficiencies; BTD deficiencies; BTD deficiency; BTD-RELATED CONDITION; deficiency of biotinidase; juvenile-onset multiple carboxylase deficiency
Parent terms: is a autosomal recessive disease; is a multiple carboxylase deficiency
Child terms with annotated genes: biotin deficiency (1)
Evidence codes: ISO sequence orthology; ISS sequence or structural similarity

Genes annotated directly (2):
- Btd (biotinidase): ISO from CTD; ISO from OMIM; ISO from ClinVar PMID:10206677; 1 more
- Mlkl (mixed lineage kinase domain like pseudokinase): ISO from ClinVar PMID:25741868
